Organism: Homo sapiens
Source: ChEA3 tissue library, breast
Content: genes co-expressed with the factor in samples of this tissue

Co-expressed genes (300):
FBRSL1, ATN1, BRD4, FZD9, NCOR2, FOXC1, ZMIZ2, KMT2B, COL27A1, POU2AF3, SETD1B, SAMD4B, EP400, SH3BP2, NEFH, KDM6B, SLCO5A1, PKD1P6, MAP2K7, FOXK1, RP11-712B9.6, CLEC7A, SZT2, TCF7L1, RP11-43P8.2,
MAU2, PPARD, ANKRD11, WNK2, TTYH3, ALKAL1, BICRA, MAP3K11, MYO9B, RTN4RL2, CAMTA2, CAPN15, PI4KAP2, KMT2D, PKD1, NECAP1P2, PRRC2C, RP4-800M22.2, TNRC18, AC131263.1, LZTS2, LPIN1, SKI, EP400P1, RHBDF2,
ATXN2, TECPR1, PLEKHG2, PRRC2A, CTB-152G17.5, MEX3A, STAG3L3, APBA3, AP5B1, NFIC, LIMK1, CREBBP, NFIB, HECTD4, SPDYE16, SRCAP, COX6B1P3, TRIM56, GGA1, RP11-812E19.10, ELOBP4, RP11-63K6.1, DOT1L, INTS1, AHDC1,
CCDC57, SERF1AP1, GRAMD1A, CAPN10, CFLAR, NPIPB4, MAP4K2, MTCO1P5, TNK2, PROSER3, OR4P4, ETV6, REXO1, ITPKB, RP11-161N3.3, SLC12A7, SPPL2B, SLC27A1, POLR2J3, PML, CIC, ZSWIM4, RP5-979D14.1, TSPY1, TUBGCP6,
SPEN, NUTM2D, PIP5K1C, CDC42EP1, ZNF276, MAST2, SYMPK, FAM20A, DNHD1, RP11-44N21.2, POM121, PCNX3, MIB2, PTPN23, FAM157A, CICP14, MGRN1, PHACTR4, DENND4B, RP11-274B21.3, RP11-1212A22.1, COL8A2, SNAPC4, MDN1, DMWD,
NSUN5P1, STAG3, RERE, RP11-73B2.3, AC093826.1, KRABD3, NCKAP5L, EHMT2, MICAL1, ABHD17A, TRAPPC12, SPDYE4, LTO1P1, AGAP3, SPDYE1, NISCH, KMT2A, GFOD3P, FHIP2B, SEMA6C, LENG8, NPIPB5, DENND2B, SBK1, STK25,
FLRT1, OBSCN, SRRM2, SRRM1, PPP1R12C, TMEM259, MROH1, MED12, TMED11P, STAT6, RP11-291L22.9, FAM53B, ARHGEF1, USP36, ZNF598, EN1, NPIPA1, PPRC1, AUTS2, MNT, KMT2E, HIP1R, TAS2R60, AC005740.4, LTBP3,
TNRC6C, MED15, TEX15, PRR12, LTBP4, SOX4, PLEKHM2, FOXP4, ANKRD30BL, RP3-449O17.1, DNM1, STAB1, PLEKHG1, ARID1A, SPDYE3, AGO1, RP11-958N24.1, RNPC3, MIER2, HMGN2P34, AC007000.10, PLEKHA4, RP11-514P8.6, FBXL14, RP11-435I10.5,
CABIN1, ZNF865, ORAI2, HPS1, NPIPB3, RGMA, FAM193A, AAK1, C1RL, LPP, RP11-293K19.1, PPM1F, LCAT, HCFC1, L3MBTL4, ABCA7, LZTR1, ANKRD36B, ZDHHC8, ZC3H7B, HGS, BP-2171C21.5, FES, HOOK3, MLLT6,
TAF7L, SUGP2, HDAC6, CRTC3, RP11-861E21.3, CLIP1, PNISR, KAZN, ZNF142, DCHS1, INPP5E, RRP7BP, CTIF, RP11-374M1.9, NLRC5, FNDC3CP, GOLGA3, AMT, MAP1S, TRBJ2-2, SPDYE10, MAPRE1P3, NOPCHAP1, DGKZ, AKNA,
MAPK8IP3, NFIX, ZNF827, NUMBL, DDX51, TYMP, NKTR, CEP170B, RP11-231C14.4, KALRN, AC007237.2, ARHGEF10L, ERICH1, ARID1B, FRMD8, GTF2IP20, TAF1C, GATD1, RNPEPL1, SLC6A8, GPATCH8, TMEM120B, CACNA1C, WASF2, SFT2D2,
MCRIP1, MICAL3, AC006028.11, NOTCH4, SBNO2, MKI67P1, PHRF1, FAAP100, DUSP9, LRCH4, TRABD, PLEKHM1P1, TYK2, PALD1, GBX1, KCNC4, ZNF316, PCSK7, ATAD3B, JMJD7-PLA2G4B, CLDN15, ARAP1, SPTBN2, ADGRL1, SHE

Transcription factor: MLXIP (MLX interacting protein)
